3-methylglutaconic aciduria
Rattus norvegicus, Rat Genome Database disease ontology annotations

An organic acidemia that is characterized by elevated levels of 3-methylglutaconic acid and 3-methylglutaric acid in the urine.

Identifier: DOID:0060336
Synonyms: 3mga (3-Methylglutaconic Aciduria)
Parent terms: is a organic acidemia
Child terms with annotated genes: Barth syndrome (3); 3-methylglutaconic aciduria type 8 (1); 3-methylglutaconic aciduria type 9 (1); 3-methylglutaconic aciduria type 5 (1); 3-methylglutaconic aciduria with deafness, encephalopathy, and Leigh-like syndrome (2); 3-methylglutaconic aciduria type 1 (1); 3-methylglutaconic aciduria type 7 (2); 3-methylglutaconic aciduria type 3 (2)
Evidence codes: ISO sequence orthology

Genes annotated directly (5):
- Polg (DNA polymerase gamma, catalytic subunit): ISO from ClinVar PMID:16621917
- Yme1l1 (YME1-like 1 ATPase): ISO from ClinVar
- Clpb (ClpB family mitochondrial disaggregase): ISO from ClinVar
- Echs1 (enoyl-CoA hydratase, short chain 1): ISO from ClinVar PMID:25741868
- Dnajc19 (DnaJ heat shock protein family (Hsp40) member C19): ISO from ClinVar PMID:25741868

Further genes annotated to more specific terms (11):
- Arv1 (ARV1 fatty acid homeostasis modulator)
- Atp2b2 (ATPase plasma membrane Ca2+ transporting 2)
- Auh (AU RNA binding methylglutaconyl-CoA hydratase)
- Fkbp1a (FKBP prolyl isomerase 1A)
- Htra2 (HtrA serine peptidase 2)
- Mest (mesoderm specific transcript)
- Opa1 (OPA1, mitochondrial dynamin like GTPase)
- Opa3 (outer mitochondrial membrane lipid metabolism regulator OPA3)
- Serac1 (serine active site containing 1)
- Tafazzin (tafazzin, phospholipid-lysophospholipid transacylase)
- Timm50 (translocase of inner mitochondrial membrane 50)
